Organism: Mus musculus
Source: DIANA-TarBase v9

Targets supported by HITS-CLIP (1):
Appbp2

microRNA: mmu-miR-365-1-5p
